Organism: Rattus norvegicus
Source: Gene Ontology annotations
Aspect: biological process
Evidence codes: ISO sequence orthology

Genes annotated directly (1):
- Pomc (proopiomelanocortin): involved in, ISO

GO term: positive regulation of oxytocin production
Any process that activates or increases the frequency, rate or extent of production of oxytocin.
Identifier: GO:0140668
Parent terms: is a positive regulation of gene expression; is a regulation of oxytocin production
Regulates: positively regulates oxytocin production
